Organism: Mus musculus (genes given as human orthologs)
Source: Harmonizome dataset ChEA Transcription Factor Binding Site Profiles
Set type: transcription factor binding site profile
Association: gene-transcription factor binding site profile associations from low-throughput or high-throughput transcription factor functional studies
Measurement: association by data aggregation

Genes (1382):
USP31, PELP1, UQCC1, AFTPH, PIGK, BAD, SEMA3E, COG4, NSF, EXOC7, BDNF, FBXO4, RPF1, DEDD, AUP1, MTFP1, GLYR1, CDC45, CCSER2, BRD2, PRPSAP1, TJAP1, ESCO2, NKAIN2, CDK14,
CRK, COMMD9, CLPB, SIN3B, UBE2G1, BANP, PRKAR1B, CFAP299, HNRNPK, TIMM17A, MEF2A, TAB3, SLC25A44, N4BP2L2, ZNF367, PSMC3, MRPL45, PSMC6, PRKAG2, KCNT2, TUBA1A, INO80B, YIF1A, REXO1, AGPS,
KPTN, SAP30BP, RIMS2, SRSF1, FAF2, SLC4A10, MRPL18, PLPBP, SH3BP5L, BRIP1, TTC17, EIF3H, SUV39H2, DNLZ, DDX41, CLN3, RANBP2, SOX5, TYW1, MRPL50, DNMT3B, HAPLN1, PDSS2, FAM204A, MSI2,
DAXX, ANXA9, POLR2A, NELFA, NARF, ERI3, MRPL35, GALC, MYO10, KCNQ5, STUB1, C7orf25, ZNF182, METTL23, RPL7L1, GMDS, CUEDC2, EMG1, TRIP11, FMC1, HCFC1, PCDH15, VTI1A, NSD1, UBE3A,
PRCC, VPS51, TRMO, MRPS7, WDR77, ABHD12, MRPL49, EPB41L4A, NOB1, SMYD3, AKAP8L, ZHX2, KHDC4, ABL2, DCUN1D2, DAAM1, CACYBP, ALG12, SMDT1, NUDCD3, CHD2, NDC80, ZC3H11A, MYL6, ZNF326,
SDHB, TXNRD2, MOSPD3, MRPS18A, PRMT5, PPP1R8, SMARCD1, XPO4, TEX14, GABPA, ZNF462, MAPK8, ABCE1, MPC2, EP300, ZBTB40, NFIX, ADK, CHCHD2, MRM3, NAPEPLD, C5orf15, RSPRY1, PIAS4, SFPQ,
QRICH1, YME1L1, SERP1, METTL3, RPP30, CYTH1, SEMA3C, HTATSF1, DDX17, SARNP, GABRG3, PDE4DIP, PRORP, EMC6, PRR5L, DDC, BLK, TXNDC15, PASK, PIP5K1A, POLR3D, VPS33A, MAU2, ELP4, WDR20,
KIF20A, ZDHHC17, SCYL1, MRPL22, SPINK13, ZCWPW1, GET1, CCDC43, LHFPL2, BLOC1S5, CDC50A, TLK1, SMYD5, GNAI1, TCP11L1, MCMBP, MRPS10, OXA1L, EWSR1, IFT43, WDR82, DPF2, NUBPL, AFG2A, MED6,
BCAS2, ZNF878, C9orf72, IQUB, C12orf43, MRPL2, VDR, PAFAH1B1, MAP2K5, EEF1E1, GATB, DDX39B, MFSD8, ATXN10, RALGAPA2, KNSTRN, SEPTIN7, UQCC2, DIAPH1, FASTK, EIF3F, SLC26A7, KIDINS220, PTMA, PTBP1,
ATG14, VMP1, NAV3, EEF1A1, KDM2A, SORBS2, NDUFS7, TRAPPC8, ATXN2, FANCL, SGK1, DOT1L, ARID2, LRRC74A, MORF4L1, CHFR, NDUFS4, ZNF566, VGLL4, PCED1A, MRPL52, KIFBP, UQCRB, MICU2, SZRD1,
UBE4B, EFCAB5, RABL3, POGLUT1, RAPGEF1, FKBP6, MFF, SNX13, ING4, KMT5B, EXOC4, KRT36, ZNF414, EIF4G2, SLX4IP, SPG11, MFN1, GTF3C6, MORF4L2, ATG7, NBAS, MIPOL1, BABAM1, SF3A1, ZNF830,
PTRHD1, PRPF8, SHISA9, TBC1D21, PDCD2L, RABL6, MADD, GPATCH8, PRKAA1, MEIS2, MRPL11, NMT1, FAHD1, IWS1, PPP1R15B, RGS20, ATF4, NUP88, NCF2, RUFY1, LCP1, CDK8, CIPC, ITFG1, FBXL18,
ANKRD37, OGDH, AARS2, LTBP1, TAF2, GPBP1, PRMT1, GRWD1, ST7L, HPSE2, ARNT, UBE2V2, ZFAT, USF1, ZFP37, CNOT1, KAT5, EIF4H, PTPRM, XPO7, PPIL4, ABTB2, CCDC59, CDKAL1, TTC27,
NACA, CWC22, DTNBP1, CAPN8, NSL1, FSCN1, ZBTB11, ZNF260, FNDC3B, GNL3L, NCOR1, AIP, PIKFYVE, ETV1, ABCC5, METTL4, COQ6, UBL7, RPL36, GIT2, SORCS1, AARS1, SKA2, WDR13, KDM6A,
SCFD1, RPL22, TGDS, YDJC, LUM, TMEM62, CLK4, CCAR1, OTUB1, IPO8, MED24, COPS5, TRPM8, MORN4, ACTR8, IST1, FTSJ3, CRKL, SMARCA4, MMADHC, ATF7IP, SCP2, PEX19, LUC7L3, SRSF3,
EPHX4, RAB3GAP1, EPC1, PUF60, SPNS1, EIF4B, ZFHX4, NPTN, EIF2S1, RALA, MED25, EXOC6B, TYW3, FIZ1, ATE1, CCNK, DHX30, PAK3, CAPZA1, YWHAE, APC, CBL, ANKH, SMG5, ESCO1,
OSBPL9, WBP11, ERH, HEATR5A, TNKS2, ERAL1, CNOT2, MTF2, PAK4, YARS2, ARMC8, PDSS1, LMAN1, NECAB1, SMIM11, RRM2B, GPR107, CTIF, NKAIN3, PRR14, GPR155, ARHGAP18, RER1, SUV39H1, OSBP2,
MSS51, RBM4, DCTN4, ATP5F1A, COPS4, RPS27, CEP20, DEK, SRP68, KANSL2, TMEM17, ZNF518A, ATF1, TCTN2, TUBGCP6, MRPL46, SBNO2, ZG16, ANP32B, ASAP1, SLC8A3, HIPK1, NOTCH2, SPEF1, PSMB1,
EXOSC2, WIPF2, NAGPA, SLC39A14, PSMB5, NSRP1, DPYD, ABCD2, RBM19, TPCN1, TAF5, MACF1, MRPS30, PCNT, SAR1B, RHBDD3, DPY30, EFR3B, SEC62, DESI2, EIF3B, FAM193B, ARMC6, AHI1, IGBP1,
POGZ, SBF1, RRP7A, APP, SPC24, MYBBP1A, FBXO36, MRPL36, CWC27, C14orf93, INSC, SUPT5H, LAMA3, LOC152586, C19orf53, SELENOF, EFHB, UBN2, TBC1D22B, RPS26, TMEM101, INTS9, PRDM4, EXD2, SMC4,
BCAS3, PRPF38B, NSFL1C, TRAK2, ABCB8, ZNF143, EIF3E, PUM1, COL19A1, PEX14, JMJD1C, UQCRC1, ZNF606, XIST, OS9, SFXN1, UBE2L3, URM1, IPCEF1, COA3, NEGR1, NUS1, PFDN1, RBBP4, CYB5D2,
USP54, TOPORS, SEC23IP, TTC19, DYNC2I2, SNORD43, C12orf57, ZSWIM1, RPS6KB2, RALYL, PRRX2, CHD9, L3MBTL3, RPL22L1, HACD2, DNAJC7, AKAP8, POLR2D, COPS3, MRPL24, OAZ1, TNS1, RPA2, DGKH, UBE2J2,
RAF1, COPZ1, MAEA, NOP53, SLC17A5, FDX2, TMPRSS15, FAM219B, HSF1, ZC3H6, CCDC167, RPL18, PSPC1, TAF8, RCAN1, ANXA1, NMT2, PFDN5, NTN5, UFC1, LRRTM3, UNC119B, CR1L, CSTF2T, NARS1,
ATP6V0A1, SUMO2, RAB14, DPAGT1, INTS6, RFC4, KAT6A, LONP1, RPS3, PSMD7, UBR3, MRRF, FASTKD4, ANAPC1, TMEM234, CNKSR3, PPM1G, BCL2L13, FUBP1, RPL4, KDM3A, PCGF5, STK40, C2CD5, RAB1B,
TAOK1, RRM1, CCM2, CENPT, TAOK2, NDUFA3, GPN1, PYM1, KMT2C, FLACC1, RSRC2, UBA1, ELOB, GRIPAP1, PIAS1, DDX3X, BLTP3B, UCHL5, TBC1D5, POLR2M, RIOK3, YOD1, PRDX3, LIN9, KRT86,
GDI1, KIF15, ACO2, LEF1, ATP5MC1, ALKBH8, FNBP4, HIF1AN, ANKFY1, PSMD1, SGCD, TCERG1, TIMM44, MCM10, DNAAF10, NFE2L1, KLHL41, NF1, PHF12, SPATS2, EMSY, ZNF764, SARS2, TMED9, PHF8,
PPP4R3B, MANF, FPGS, BCLAF1, MRPL32, SNX5, KIF5B, ABCA5, TOR1A, MTX3, RPRD2, NDUFS6, NUP160, FARSA, VPS53, UBA52, STEAP2, SLAMF9, TSLIG3A, PREPL, TMEM94, PNPT1, RPL13A, ATP2B1, C1orf174,
RBM27, ANKRD17, PDHB, MED1, GADD45GIP1, PANK4, SAFB, PTPRD, PSMC5, RNF135, TP53, LRGUK, DARS2, PNRC1, AHNAK, RPUSD4, SYT1, MPHOSPH6, EIF2B5, CLTC, DHPS, RBM15, LOC100505767, METAP1D, SURF2,
PEPD, SYBU, SLC39A9, DTX4, HNRNPA2B1, CRADD, DNTTIP2, KIAA0319L, KAT8, SEC24B, COX8A, ERCC8, RPL30, NAA25, PPP4R3A, MROH1, SYF2, CBX5, NECAP1, ZNF689, MTCH2, ZC3H4, TMPRSS7, CNNM2, PSMB6,
TMEM200A, ALDH7A1, PLCB1, MTX1, FBXL19, CAPRIN1, SUMF1, CSTF3, LNPEP, TYW2, INHBA, TMEM266, COX7C, CEP350, FARS2, MRPL47, PPP1CC, FXR1, NSUN2, HNRNPM, YY1, THOC2, MTO1, MAP3K20, PCIF1,
TACR1, MAP1B, TSSK6, EEF2, ZNF407, ARID4A, SMNDC1, PDE4D, TPGS1, GTF3C2, TCF7L1, DDX51, RRP15, DNAH2, COPS2, LOC100129361, ADCY7, TMEM126B, MYNN, SF3B2, TRDN, BRPF3, GYS2, RCC1L, NDUFS2,
ZHX1, RNF26, ZMAT2, MET, BNIP1, ZNF106, DDX4, INTS8, TOGARAM1, NDUFS1, HBS1L, AVEN, PEG3, ACYP2, SKAP2, ST6GAL1, PRUNE2, WDR46, TGFB2, ZNF175, MCM5, GLIS3, OSBPL11, ALG8, VCAN,
TOMM22, RPS11, ANK3, TARDBP, MED4, GPBP1L1, SMG8, PHF14, WASHC4, PPP1R12B, SNX17, CCDC142, DOHH, RPL23A, PAPPA2, NGDN, KNL1, ALG3, LIN7A, CHCHD6, LYRM7, MIEF1, TCF4, DLC1, VMA12,
PPWD1, RPL3, NAA60, MALAT1, MYLK4, EPN2, UNC5D, SART1, DNAAF5, GNAI3, ADGRL3, PDS5B, CHN1, WDR33, METTL2A, CNOT10, IMP4, UROD, KMT2E, ISCA2, INPP4B, GAD2, USP21, OARD1, NUDT21,
TIMM50, CPSF6, PIK3C3, WIZ, SIRT2, CPE, BPTF, PFDN4, BAZ2B, NFYC, N4BP1, MMS19, TMEM131, ATP13A1, NDUFB8, GK5, ALK, CHD3, SF3B3, DCN, SOCS5, MRPL9, PTCD3, RNF24, GPC6,
U2SURP, PFDN2, ZBTB17, GLG1, CSTF1, GTF2H3, CDC26, UQCRH, PFDN6, PTRH1, SEMA3D, TM9SF4, REX1BD, CPSF2, PPP6R3, MARCHF1, HSD17B10, TMEM11, EIF5, VPS35L, DHX35, RPL12, BBIP1, SPATS2L, RAD51B,
NBR1, RBM8A, DIDO1, ABRAXAS2, DRC8, CIAO3, MRPL19, UBXN11, PPP1R10, ANKS1B, THOC1, APPBP2, LRMDA, BBS1, MRPS15, ZNHIT3, CNOT4, FEM1A, BCL7A, TRIR, NUP35, HSPBP1, ALG1, HTR7, B4GALT3,
ECI1, CASD1, MRPL38, MRPL48, GPATCH3, SYTL3, ERBIN, NDRG3, SON, SLA, TMED10, SLC68A1, ADARB2, CFAP36, SARAF, NDUFA9, ANKRD13C, CHRAC1, RNGTT, WARS2, PCNP, RABGAP1L, CC2D2A, CSNK1A1, CCDC12,
PPP1R12A, FILIP1L, SLC66A1, AHCYL2, SLC71A1, SNW1, EHD3, MATR3, RBL1, WDR48, ANKRD6, MRPS27, MEF2C, THAP2, TPM3, NCS1, ZNF644, SRD5A2, CACNA1E, MAML1, ETAA1, METTL24, SORBS1, ZNF384, SPHK2,
RAC1, HTT, UTP20, SLC2A9, RNF114, RACGAP1, CCDC174, ZNF207, TRMT1, KCNH1, PEX1, ZNF317, HDAC2, MYO3A, LEMD2, RFX3, MYL12B, SCYL3, BTF3, SGMS1, USP38, UBA3, SRGAP3, TMEM168, MED27,
PDHX, NUP155, PCED1B, HIVEP1, PPP1R14C, SLIRP, TYW5, COQ9, FBRSL1, XKR6, INTU, GTPBP8, TIA1, VPS11, EXOSC10, KCNQ3, MIX23, SPRYD4, TNPO3, ZRANB2, AGBL4, DNAJA3, CDC23, COX7B, GPATCH4,
WAC, CENPL, RAB6A, NFIC, PPP1R21, CPEB4, UBE2S, RBM28, ABCA12, ZFYVE26, TMEM209, HNRNPUL1, REC114, BCO2, LRP12, ENSA, SDF4, CCDC18, SAFB2, ZNF574, METTL9, SIRT1, THTPA, PREB, GON4L,
ZNF341, LIN52, RNF44, LIPK, SEC23B, ACIN1, PDS5A, ATPAF2, IDH3B, FASTKD2, TAFA2, RPL35A, PPT1, SNX4, GPHN, FUZ, UBE3B, PLA2G6, ARB2A, KANSL1L, ODF2, TOB2, TLK2, ALKBH3, LIPN,
HSPA9, TIMM21, ARK2N, ATP6V0C, NUP50, RBM25, SLC5A6, ATP5MG, POU1F1, COX20, GOSR1, MPDU1, TANGO6, QTRT1, TSC1, MESD, METTL16, GBA1, PRPF38A, GUSB, MEIS1, COX10, SP1, RBFOX2, HDLBP,
SUPT7L, NDUFAF6, NDUFC1, LSM7, WBP1L, MTREX, TTLL11, TSR1, DUS3L, ATRX, NDUFS8, NFIB, ZCCHC4, RAB1A, ATP6V1G2, PGGT1B, NCAPH2, TIMM22, DPH1, IFT80, ZC3HC1, ARFGAP2, UBR4, KCNIP4, TBC1D14,
ITM2B, CIRBP, ZNF616, GABPB2, TMEM260, GLIS1, SLC45A3, AHCYL1, NACC2, PIGU, ZC3H7A, QRSL1, DPH3, PSMB7, MED21, DNAJC8, TIAL1, PC, TRIT1, SLMAP, DEPTOR, LRCH1, MGAM, NUFIP2, LIN28B,
SDHC, RANBP10, CCDC47, NELL2, PICK1, PPP6C, CDK5RAP2, PCF11, CSDE1, RANBP3, RPTOR, FBLN5, ECPAS, AKT1S1, CUX1, PRMT7, MED13, ARF4, ZZZ3, SNX1, KDM5C, UPF3B, RBM12, PRELID1, GNPAT,
CAP1, RNF169, STXBP3, TAF3, ATP5MC2, FABP12, FBXO28, KIAA1328, MRPS18B, SRSF2, CEP250, MARK3, MRPL21, TBCC, KAT6B, PTPRA, AP3D1, SRRM2, IMPG2, AMD1, DHX36, PCGF1, SPCS2, LARS2, ATG13,
AP2B1, TAB1, SND1, NUP205, ATG4D, ZNF613, LSM3, CAMK1D, UBAP1, MAP1LC3B, VPS50, SH3RF3, MRPL1, MRPL37, EIF2S3, RAD21, BRIX1, SLC38A1, TRIP4, TMEM242, KPNA6, SLC39A7, SEMA5A, ACTR3B, MRPL42,
NAA15, DOLK, SYNPO2, FIG4, LAMC1, TBC1D15, C18orf54, BSDC1, POU2F1, RPAP1, SUGCT, SNHG7, STK11, ADNP, GET3, MOCS3, RBM39, CDIN1, WDR75, ACAD11, GPX8, PTK2, SMCR8, DMAC2, PTPA,
AFG1L, HNRNPC, TRA2B, YTHDF3, MDC1, CERT1, SPECC1, NDUFA2, MYDGF, ATP5MF, POLR3K, CHM, ASXL1, CTDNEP1, MRPS14, NOL11, BBX, KANSL1, PPRC1, CEP15, SASS6, DNAH17, DNAJB11, ADAMTS14, TMEM59,
DCAF15, KLHL5, FANCB, TRA2A, DDX23, FNDC1, TNRC6B, CDYL, ZCCHC10, ANGEL2, ACP2, CXXC1, RBX1, PNISR, USE1, DNAJC11, IQCH, THAP3, TMPRSS12, TUBA1B, RNF13, SERBP1, TET2, SFSWAP, MRPS9,
PLOD3, UBB, PRKCSH, VPS52, XPO6, THAP1, RAB28, VAV3, ZNF292, TOMM40L, AMPD3, DHX38, MRPL27, PNPLA6, SPAG7, PSMA2, HEATR6, SSR4, MRPL58, CCDC25, HEMK2, H4C8, FBXL9P, MRPS35, LGALS9,
UBIAD1, PLEC, CDH20, DNMT3A, MTMR10, JARID2, PARD3, NDUFAF8, PUS3, WSB1, TNKS, PAGR1, APBB2, COIL, MRPS18C, CAMLG, SUCLG2, CCDC124, ZNF563, TAF6, MYOCD, RPF2, CRISP1, IPPK, GRAMD1B,
POLR1C, HMGXB4, CCDC117, SART3, ECH1, DTNB, EIF4A1, MOK, RPS28, KATNB1, SMARCB1, PEX7, WWP1, RBM26, ADCY8, CCDC71, RUNDC1, FKTN, ZNF567, SNRNP35, TM2D1, DDX47, KAT7, AIG1, POLE4,
ZCCHC8, PRRC2C, SLC25A26, LPCAT3, CNTLN, WDR18, CLCN4

Gene set: YY1-23942234-MYOBLASTS AND MYOTUBES-MOUSE
Study: PMID:23942234
